# PMC4101967 F2

Organism: Homo sapiens
Source: Enrichr library PFOCR Pathways 2023
Set type: genes read from a pathway figure of a published paper
Resource: https://pfocr.wikipathways.org/

Genes (9):
IFNAR1 IFNAR2 IRF9 ISG15 KPNA1 KPNB1 STAT1 STAT2 TYK2

Study: PMC4101967
